set3 complex
Homo sapiens, Harmonizome dataset COMPARTMENTS Text-mining Protein Localization Evidence Scores

A histone deacetylase complex that is involved in transcriptional regulation. In S. cerevisiae, this complex consists of Set3p, Snt1p, Hos4p, Sif2p, Cpr1p, Hos2p, and Hst1p. (Gene Ontology, GO_0034967)

Set type: cellular component
Association: protein-cellular component associations from automated text-mining of biomedical literature
Measurement: association by text-mining

Genes (34):
HDAC3, NCOR1, HDAC9, SETD2, TBL1XR1, HDAC4, SETD1A, HDAC1, GPS2, HDAC5, JDP2, TLE1, NRIP1, SMARCA1, POLR2A, SMARCA5, ATF2, PIN1, CEBPD, CNOT2, ME3, CDK7, FGF4, SUMO1, SMARCA4,
CD82, APBB1, MTA1, PPIA, YY1, HDAC2, HDAC6, ESR1, KAT5
